Organism: Drosophila melanogaster
Source: FlyEnrichr library GO Biological Process GeneRIF
Set type: genes linked to the term through PubMed papers that mention both

Genes (10):
- 192347
- Desat1 (Desaturase 1)
- Egfr (Epidermal growth factor receptor)
- Graf (GTPase regulator associated with FAK)
- orb2 (orb2)
- Pld (Phospholipase D)
- rst (roughest)
- Sac1 (Sac1 phosphatase)
- Spl (Splayed)
- trpl (transient receptor potential-like)

Set: phospholipid metabolic process (GO:0006644)
